Aicardi-Goutieres syndrome 9
Homo sapiens, Rat Genome Database disease ontology annotations

A Aicardi-Goutieres syndrome characterized by  severe developmental delay and progressive neurologic deterioration and that has material basis in compound heterozygous mutation in the RNU7-1 gene on chromosome 12p13.31.

Identifier: DOID:0061363
Synonyms: AGS9
Parent terms: is a Aicardi-Goutieres syndrome; is a autosomal recessive disease
Evidence codes: IAGP association of genotype and phenotype

Genes annotated directly (1):
- RNU7-1 (RNA, U7 small nuclear 1): IAGP from OMIM
